oxidized pyrimidine nucleobase lesion DNA N-glycosylase activity
Saccharomyces cerevisiae S288C, Gene Ontology annotations

Catalysis of the removal oxidized pyrimidine bases by cleaving the N-C1' glycosidic bond between the oxidized pyrimidine and the deoxyribose sugar. The reaction involves formation of a covalent enzyme-pyrimidine base intermediate. Release of the enzyme and free base by a beta-elimination or a beta, gamma-elimination mechanism results in the cleavage of the DNA backbone 3' of the apyrimidinic (AP) site.

Identifier: GO:0000703
Synonyms: oxidized pyrimidine base lesion DNA N-glycosylase activity
Parent terms: is a oxidized base lesion DNA N-glycosylase activity
Aspect: molecular function
Evidence codes: IBA biological aspect of ancestor; IDA direct assay; IEA electronic annotation

Genes annotated directly (2):
- NTG2 (bifunctional N-glycosylase/AP lyase NTG2): enables, IDA PMID:9020769; IBA; IEA
- NTG1 (bifunctional N-glycosylase/AP lyase NTG1): enables, IDA PMID:9020769; IBA; IEA
